# photoreceptor cell R7 of yellow ommatidium

Organism: Drosophila melanogaster
Source: FlyBase phenotype annotations (phenotypic class, or the anatomical structure affected)

Photoreceptor cell R7 that is part of a yellow ommatidium and expresses Rhodopsin 4 (Wernet and Desplan, 2004). It outputs to transmedullary neuron Tm5a (Gao et al., 2008; Karuppudurai et al., 2014) and to Dm8 neurons in medulla layer M6 (Gao et al., 2008; Sancer et al., 2019). It receives synaptic input from photoreceptor cell R8 of the same column (Takemura et al., 2008; Takemura et al., 2015), mostly in M3 (Takemura et al., 2008).

Genes whose perturbation gives this phenotype (2):
- Egfr (Epidermal growth factor receptor): Egfr<E1> PMID:19261861
- ss (spineless): ss<D115.7> (somatic clone) PMID:16525464

Identifier: FBbt:02000005
Synonyms: R7y; yR7
Parent terms: is a photoreceptor cell R7; part of yellow ommatidium
